Gene set: mycophenolic
Species: Homo sapiens
Database: Harmonizome dataset GeneRIF Biological Term Annotations
Set type: biological term
Association: gene-biological term associations from literature-supported statements describing functions of genes
Measurement: association by literature curation

Genes (15):
UGT1A8, ABCB1, KLHL1, UGT1A1, SLCO1B3, UGT2B7, IMPDH2, UGT1A9, SLCO1B1, ABHD10, IMPDH1, UGT1A7, UGT1A6, HNF1A, ABCC2
